presynapse organization
Caenorhabditis elegans, Gene Ontology annotations

A process that is carried out at the cellular level which results in the assembly, arrangement of constituent parts, or disassembly of a presynapse.

Identifier: GO:0099172
Synonyms: presynapse development; presynapse organisation
Parent terms: is a cellular component organization; part of synapse organization
Child terms with annotated genes: presynapse assembly (2); presynaptic cytoskeleton organization (1)
Aspect: biological process
Evidence codes: IMP mutant phenotype

Genes annotated directly (1):
- sad-1 (Serine/threonine kinase SAD-1): involved in, IMP PMID:26626945

Further genes annotated to more specific terms (3):
- nlg-1 (Carboxylesterase type B domain-containing protein;Neuroligin-1)
- mig-10 (Abnormal cell migration protein 10)
- abi-1 (SH3 domain-containing protein)
